# glutathione biosynthetic process

Organism: Caenorhabditis elegans
Source: Gene Ontology annotations
Aspect: biological process
Evidence codes: IBA biological aspect of ancestor; IEA electronic annotation; IMP mutant phenotype

The chemical reactions and pathways resulting in the formation of glutathione, the tripeptide glutamylcysteinylglycine, which acts as a coenzyme for some enzymes and as an antioxidant in the protection of sulfhydryl groups in enzymes and other proteins.

Genes annotated directly (3):
- gclm-1 (GCS light chain): involved in, IEA; IBA
- gcs-1 (Glutamate--cysteine ligase): involved in, IMP PMID:16333752; IEA; IBA
- gss-1 (Glutathione synthetase): involved in, IEA; IBA

Identifier: GO:0006750
Synonyms: glutathione anabolism; glutathione biosynthesis; glutathione formation; glutathione synthesis
Parent terms: is a glutathione metabolic process; is a nonribosomal peptide biosynthetic process; is a modified amino acid biosynthetic process; is a sulfur compound biosynthetic process
